GNA14
Homo sapiens, Harmonizome dataset Pathway Commons Protein-Protein Interactions

guanine nucleotide binding protein (G protein), alpha 14. This gene encodes a member of the guanine nucleotide-binding, or G protein family. G proteins are heterotrimers consisting of alpha, beta and gamma subunits. The encoded protein is a member of the alpha family of G proteins, more specifically the alpha q subfamily of G proteins. The encoded protein may play a role in pertussis-toxin resistant activation of phospholipase C-beta and its downstream effectors.[provided by RefSeq, Feb 2009] (NCBI Entrez Gene Database, 9630)

Link: http://www.ncbi.nlm.nih.gov/gene/9630
Set type: interacting protein
Association: protein-protein associations from low-throughput or high-throughput protein-protein interaction data
Measurement: association by data aggregation

Genes (634):
ABCC1, ABCF1, ABCF3, ACIN1, ACTB, ACTL6A, ACTR1A, ACTR2, ADNP, ADRB2, AFG2A, AFG2B, AHNAK, ANAPC1, ANLN, ANXA7, AP1B1, AP3B1, APBB1IP, API5, AQR, ARAP1, ARCN1, ARF4, ARF5,
ARF6, ARFGEF2, ARHGEF1, ARHGEF2, ARID1A, ARR3, ARRB2, ATM, ATR, ATRX, AURKA, AURKB, BABAM1, BAZ1A, BCAS2, BCL7C, BCLAF1, BLM, BRD8, BRIX1, BTAF1, BUB1, BUB1B, BUB3, BZW1,
BZW2, CAND1, CAPG, CAPZA1, CCNB1, CCNT1, CCR1, CCT2, CCT3, CCT4, CCT5, CCT6A, CCT7, CCT8, CDC16, CDC23, CDC27, CDC5L, CDC73, CDK1, CDK12, CDK3, CDK9, CDKN2AIP, CHD1L,
CHD3, CHD4, CHD7, CHD8, CHEK1, CHERP, CHRM2, CHRM3, CKAP5, CLP1, CNOT1, COPA, COPB1, COPB2, COPG1, COPG2, COPS3, COPS5, COPS6, CPNE3, CPSF1, CPSF2, CPSF3, CPSF4, CPSF7,
CSE1L, CSK, CSTF3, CTNNA1, CTTN, CUL1, CXCR1, CXCR2, DCTN1, DCTN2, DDX1, DDX17, DDX19A, DDX19B, DDX21, DDX23, DDX39A, DDX39B, DDX3X, DDX41, DDX42, DDX46, DDX5, DEPDC7, DHX15,
DHX8, DHX9, DIAPH1, DIAPH3, DIDO1, DMAP1, DNAJA1, DNAJC13, DNM1L, DNM2, DOCK1, DOCK2, DPF2, DRG1, DSP, DYNC1H1, DYNC1LI2, EBNA1BP2, EDN1, EDN2, EDNRA, EDNRB, EEF1A1, EEFSEC, EFTUD2,
EHD1, EHD4, EIF2S1, EIF2S2, EIF2S3, EIF3E, EIF3G, EIF3H, EIF3I, EIF3L, EIF4A1, EIF4A3, EIF4G2, EIF5B, ELAVL1, ENAH, EPPK1, EPS8L2, ESR1, ESR2, ETF1, ETV6, EXOC1, EXOC2, EXOC3,
EXOC4, EXOC5, EXOC7, EXOSC10, EXOSC6, F2R, F2RL3, FANCI, FASN, FEN1, FERMT1, FFAR1, FHOD1, FIP1L1, FUBP1, FUS, FYTTD1, FZD1, FZD10, FZD2, FZD3, FZD4, FZD5, FZD6, FZD7,
FZD8, FZD9, G3BP2, GATAD2A, GATAD2B, GCN1, GEMIN4, GRK2, GRK3, GRK4, GRK5, GRK6, GRK7, GSDME, GSPT1, GTF2I, GTF3C1, GTF3C2, GTF3C3, GTF3C4, GTPBP4, GULP1, HBS1L, HDAC1, HDAC2,
HDLBP, HELLS, HIP1R, HIRA, HLTF, HNRNPA0, HNRNPA1, HNRNPA2B1, HNRNPA3, HNRNPAB, HNRNPC, HNRNPD, HNRNPF, HNRNPH1, HNRNPK, HNRNPM, HNRNPR, HNRNPU, HSP90AA1, HSP90AB1, HSP90B1, HSPA12A, HSPA5, HSPA8, HSPB1,
HSPD1, HTATSF1, IK, ILF2, ILF3, ILK, INTS1, INTS12, INTS13, INTS3, IPO5, IPO9, IQGAP1, ITPR1, ITPR2, ITPR3, JMJD6, KDM1A, KHDRBS1, KIF11, KIF21A, KIF27, KIF2C, KIF4A, KIFBP,
KMT2D, KPNA1, KPNA2, KPNB1, KTI12, LDLRAP1, LIMS1, LMNA, LPAR2, LPAR3, LRP5, LRP6, LRRC40, LRRC47, LRWD1, LUC7L2, MAD1L1, MAGED2, MAP2K2, MAP2K3, MAP2K7, MAPK14, MAPK8, MATR3, MBD3,
MDN1, MED4, METTL13, MLH1, MLKL, MORF4L1, MORF4L2, MRE11, MSH2, MSH6, MTA2, MVP, MYH9, MYO15B, NACC1, NBN, NCAPD2, NCAPG, NCAPH, NCOR1, NCOR2, NDC80, NELFB, NELFCD, NFIC,
NIBAN2, NIPBL, NOLC1, NONO, NR2C2, NR2F2, NR2F6, NSF, NSUN5, NUCLEOLIN, NUDC, NUF2, NUP153, NUP155, NUP37, OLA1, OPRL1, ORC2, ORC3, OXSR1, PABPC1, PABPN1, PAK1, PAK4, PARP4,
PARVA, PARVB, PAXIP1, PBRM1, PCBP2, PCF11, PDCD6IP, PDLIM7, PELP1, PFKM, PFKP, PHGDH, PICALM, PIK3R4, PKN2, PKP3, PLCB1, PLCB2, PLCB3, PLCB4, PLCD1, PLCD4, PLCE1, PLCG1, PLCG2,
PLCZ1, PLEC, PLK1, PLRG1, PNN, POGZ, POLD1, POLE, POLR1C, POLR2A, POLR2E, PPP1CA, PPP2R1A, PPP2R1B, PRKACA, PRKAG1, PRKDC, PRPF19, PRPF40A, PRPF6, PRPF8, PSMC1, PSMC2, PSMC3, PSMC4,
PSMC5, PSMC6, PSMD1, PSMD11, PSMD12, PSMD13, PSMD2, PSMD3, PTBP1, PUF60, PUM2, PURA, PWP1, RACGAP1, RAD18, RAD21, RAD50, RAE1, RALY, RANBP2, RANGAP1, RBBP5, RBBP7, RBM10, RBM14,
RBM15, RBM17, RBM39, RBM4, RBM45, RBMX, RCOR1, RFC2, RFC3, RFC4, RFC5, RGS1, RGS10, RGS11, RGS12, RGS13, RGS14, RGS16, RGS17, RGS18, RGS19, RGS2, RGS21, RGS3, RGS4,
RGS5, RGS6, RGS7, RGS8, RGS9, RIF1, RING1, RIOK1, RNF2, ROCK2, RPL12, RPL13, RPL19, RPL22, RPL23A, RPL3, RPL31, RPL36, RPL4, RPL7A, RPL8, RPLP0, RPS14, RPS18, RPS19,
RPS25, RPS3, RPS6KA4, RPS6KB2, RTCB, RUVBL1, RUVBL2, SART1, SCYL2, SEC23B, SEC31B, SEH1L, SEPTIN7, SEPTIN9, SETX, SF3A1, SF3A3, SF3B1, SF3B2, SF3B3, SF3B4, SFPQ, SHOC2, SHROOM3, SMARCA2,
SMARCA5, SMARCAD1, SMARCB1, SMARCC1, SMARCC2, SMARCD1, SMARCE1, SMC1A, SMC2, SMC3, SMC4, SMCHD1, SMN2, SNAP23, SNAP25, SNAP29, SND1, SNRNP200, SNRNP40, SNRNP70, SNRPB2, SNRPD3, SNUPN, SNW1, SPTAN1,
SPTBN1, SQSTM1, SRP19, SRP54, SRP68, SRP72, SRRM1, SRRM2, SRSF1, SRSF11, SRSF2, SRSF3, SRSF5, SRSF6, SRSF7, SSTR2, STAG1, STX3, SUGT1, SUPV3L1, SYMPK, SYNCRIP, TAF12, TAF9, TAOK1,
TARDBP, TBL1XR1, TBXA2R, TCP1, THOC1, THOC2, THRAP3, TIAL1, TLN1, TMPO, TOX4, TRAP1, TRIM28, TRIP12, TRIP13, TRPC6, TRUB1, TSG101, TTK, TUBA3E, TUBA4A, TUBB, TUBB1, TUBB3, TUBB4B,
TUBG1, TUBGCP2, TUBGCP3, TUFM, TWF1, U2AF1, U2AF2, U2SURP, UBA5, UBE2M, UBE2N, UBE2Q1, UBL4A, UCHL5, UNC45A, UPF1, UPF2, USP39, USP48, VAMP1, VAMP2, VAMP3, VAMP8, VASP, VIM,
VPS33B, VRK1, WAPL, WDR18, WDR33, WDR5, WIZ, WNT1, WNT10A, WNT10B, WNT11, WNT16, WNT2, WNT2B, WNT3, WNT3A, WNT4, WNT5A, WNT5B, WNT6, WNT7A, WNT7B, WNT8A, WNT8B, WNT9A,
WNT9B, XPO6, XRCC6, XRN2, YBX3, YTHDC2, YY1, ZNF326, ZNF638
